Organism: Danio rerio
Source: FishEnrichr library GO Biological Process 2018
Set type: genes annotated to a Gene Ontology biological process

Genes (9):
- rag1 (recombination activating 1)
- rnf8 (ring finger protein 8, E3 ubiquitin protein ligase)
- ube2a (ubiquitin-conjugating enzyme E2A (RAD6 homolog))
- ube2al (ubiquitin conjugating enzyme E2 A, like)
- ube2b (ubiquitin-conjugating enzyme E2B (RAD6 homolog))
- ube2nb (ubiquitin-conjugating enzyme E2Nb)
- ubr1 (ubiquitin protein ligase E3 component n-recognin 1)
- uhrf1 (ubiquitin-like with PHD and ring finger domains 1)
- waca (WW domain containing adaptor with coiled-coil a)

Gene set: histone ubiquitination (GO:0016574)
